Organism: Homo sapiens
Source: Alliance of Genome Resources disease annotations
Evidence codes: IAGP association of genotype and phenotype

Associated genes (1):
- GNPTAB: implicated, IAGP

Disease: mucolipidosis III alpha/beta
A mucolipidosis that has material basis in mutation in the gene encoding the alpha/beta-subunits precursor gene of GLcNAc-phosphotransferase.
Identifier: DOID:0080071
Synonyms: ML III; ML IIIA; ML III alpha/beta; mucolipidosis III; mucolipidosis IIIA; mucolipidosis type 3 A
Parent terms: is a autosomal recessive disease; is a mucolipidosis; is a glycoproteinosis
